Relations of Homo sapiens KRT18P31 in curated interaction databases, through Pathway Commons

KRT18P31 interacts with DDX39A (BioGRID) [PMID 32393512].